# Blood-monocyte

Organism: Homo sapiens
Source: Harmonizome dataset Tabula Sapiens Gene-Cell Associations
Set type: cell type
Association: gene-cell type associations by differential expression of gene across cell types
Measurement: gene expression by RNA-seq

monocyte from blood associated with CL_0000576 (Tabula Sapiens)

Genes (100):
- COTL1 (coactosin like F-actin binding protein 1)
- NUP214 (nucleoporin 214)
- CDKN2D (cyclin dependent kinase inhibitor 2D)
- ARPC1B (actin related protein 2/3 complex subunit 1B)
- SULT1A1 (sulfotransferase family 1A member 1)
- CARD16 (caspase recruitment domain family member 16)
- IL17RA (interleukin 17 receptor A)
- MYO1G (myosin IG)
- MYO1F (myosin IF)
- CASP1 (caspase 1)
- NAIP (NLR family apoptosis inhibitory protein)
- STXBP2 (syntaxin binding protein 2)
- ARRB2 (arrestin beta 2)
- PYCARD (PYD and CARD domain containing)
- SH3BGRL3 (SH3 domain binding glutamate rich protein like 3)
- CTSS (cathepsin S)
- AP1S2 (adaptor related protein complex 1 subunit sigma 2)
- TNFSF13B (TNF superfamily member 13b)
- FGL2 (fibrinogen like 2)
- NAAA (N-acylethanolamine acid amidase)
- FGR (FGR proto-oncogene, Src family tyrosine kinase)
- TNFRSF1B (TNF receptor superfamily member 1B)
- EHBP1L1 (EH domain binding protein 1 like 1)
- TMEM170B (transmembrane protein 170B)
- EFHD2 (EF-hand domain family member D2)
- AIF1 (allograft inflammatory factor 1)
- CPPED1 (calcineurin like phosphoesterase domain containing 1)
- RHOG (ras homolog family member G)
- HACD4 (3-hydroxyacyl-CoA dehydratase 4)
- BIN2 (bridging integrator 2)
- FCN1 (ficolin 1)
- AGTRAP (angiotensin II receptor associated protein)
- BST1 (bone marrow stromal cell antigen 1)
- AOAH (acyloxyacyl hydrolase)
- FERMT3 (FERM domain containing kindlin 3)
- ITGB2 (integrin subunit beta 2)
- ATG16L2 (autophagy related 16 like 2)
- AGTPBP1 (ATP/GTP binding carboxypeptidase 1)
- ZDHHC20 (zDHHC palmitoyltransferase 20)
- PLBD1 (phospholipase B domain containing 1)
- NRGN (neurogranin)
- NCF2 (neutrophil cytosolic factor 2)
- SHKBP1 (SH3KBP1 binding protein 1)
- GLIPR2 (GLI pathogenesis related 2)
- PSTPIP1 (proline-serine-threonine phosphatase interacting protein 1)
- ADAP1 (ArfGAP with dual PH domains 1)
- MYD88 (MYD88 innate immune signal transduction adaptor)
- TCIRG1 (T cell immune regulator 1, ATPase H+ transporting V0 subunit a3)
- UBXN11 (UBX domain protein 11)
- EIF4E3 (eukaryotic translation initiation factor 4E family member 3)
- ITGA2B (integrin subunit alpha 2b)
- GCA (grancalcin)
- ADGRE2 (adhesion G protein-coupled receptor E2)
- RGS19 (regulator of G protein signaling 19)
- SAP30 (Sin3A associated protein 30)
- GMFG (glia maturation factor gamma)
- RNF166 (ring finger protein 166)
- CACNA2D4 (calcium voltage-gated channel auxiliary subunit alpha2delta 4)
- PPM1M (protein phosphatase, Mg2+/Mn2+ dependent 1M)
- NACC2 (NACC family member 2)
- FMNL1 (formin like 1)
- LRRC25 (leucine rich repeat containing 25)
- S100A4 (S100 calcium binding protein A4)
- MAPKAPK3 (MAPK activated protein kinase 3)
- ACRBP (acrosin binding protein)
- MEGF9 (multiple EGF like domains 9)
- SECTM1 (secreted and transmembrane 1)
- NOD2 (nucleotide binding oligomerization domain containing 2)
- HCK (HCK proto-oncogene, Src family tyrosine kinase)
- ZNF467 (zinc finger protein 467)
- NAGA (alpha-N-acetylgalactosaminidase)
- LILRB1 (leukocyte immunoglobulin like receptor B1)
- TACC3 (transforming acidic coiled-coil containing protein 3)
- TBXAS1 (thromboxane A synthase 1)
- RASSF2 (Ras association domain family member 2)
- KIAA0930 (KIAA0930)
- SLC12A9 (solute carrier family 12 member 9)
- UCP2 (uncoupling protein 2)
- AGO4 (argonaute RISC component 4)
- PRAM1 (PML-RARA regulated adaptor molecule 1)
- KIAA0513 (KIAA0513)
- FRAT1 (FRAT regulator of Wnt signaling pathway 1)
- CLEC4A (C-type lectin domain family 4 member A)
- PPM1F (protein phosphatase, Mg2+/Mn2+ dependent 1F)
- CARD9 (caspase recruitment domain family member 9)
- UNC13D (unc-13 homolog D)
- CD1D (CD1d molecule)
- ANKRD13D (ankyrin repeat domain 13D)
- UBE2D1 (ubiquitin conjugating enzyme E2 D1)
- PLB1 (phospholipase B1)
- RIN3 (Ras and Rab interactor 3)
- ITGAM (integrin subunit alpha M)
- CHST15 (carbohydrate sulfotransferase 15)
- LYN (LYN proto-oncogene, Src family tyrosine kinase)
- TTYH2 (tweety family member 2)
- SH3BP2 (SH3 domain binding protein 2)
- CYB5R4 (cytochrome b5 reductase 4)
- PLXNC1 (plexin C1)
- LYZ (lysozyme)
- DMXL2 (Dmx like 2)
